Organism: Homo sapiens
Source: miEAA, miRPathDB Reactome mature

microRNAs (8):
hsa-miR-4678, hsa-miR-200c-5p, hsa-let-7b-5p, hsa-miR-550a-3p, hsa-miR-16-5p, hsa-miR-331-3p, hsa-miR-4308, hsa-miR-1915-5p

microRNA set: RNA Polymerase III Transcription Initiation From Type 2 Promoter
